Organism: Saccharomyces cerevisiae S288C
Source: Saccharomyces Genome Database phenotype annotations

Genes whose perturbation gives this phenotype (1):
- PTK2 (protein kinase PTK2): null, classical genetics, 1-ethyl-3-methylimidazolium chloride (30mM), fitness benefit over wt in the presence of EMIMCl PMID:36820393

Phenotype: ionic stress resistance: increased (1-ethyl-3-methylimidazolium)
Parent terms: is a ionic stress resistance: increased
